Elevated expression in ovary (tissue)
Homo sapiens, Human Protein Atlas

Genes (176):
- GNG4: (tissue enhanced, 30.6 nTPM)
- FHL2: (group enriched, 513.6 nTPM)
- COL10A1: (tissue enhanced, 5.5 nTPM)
- ESR2: (tissue enhanced, 6.2 nTPM)
- KCNT2: (tissue enhanced, 3.5 nTPM)
- INSL3 (insulin like 3): (group enriched, 121.1 nTPM)
- COL1A2: (tissue enhanced, 1332.9 nTPM)
- CCL26: (group enriched, 22.0 nTPM)
- CDH4: (group enriched, 5.9 nTPM)
- ZNF469: (tissue enhanced, 2.1 nTPM)
- NLRP9: (tissue enhanced, 1.9 nTPM)
- MAGED4: (tissue enhanced, 14.1 nTPM)
- MCHR1: (tissue enhanced, 9.9 nTPM)
- PWWP3B (PWWP domain containing 3B): (tissue enhanced, 103.6 nTPM)
- RBP1: (tissue enhanced, 1363.3 nTPM)
- SIMC1: (tissue enhanced, 38.7 nTPM)
- NID2: (tissue enhanced, 57.9 nTPM)
- CAMK1G: (tissue enhanced, 25.7 nTPM)
- NAV3: (tissue enhanced, 14.3 nTPM)
- VWC2: (group enriched, 3.7 nTPM)
- CDKN1C: (tissue enhanced, 188.1 nTPM)
- SNCAIP: (tissue enhanced, 24.6 nTPM)
- CDH23: (tissue enhanced, 34.8 nTPM)
- CSDC2: (tissue enhanced, 142.9 nTPM)
- MMP23B: (tissue enhanced, 26.3 nTPM)
- MCC (MCC regulator of Wnt signaling pathway): (tissue enhanced, 54.7 nTPM)
- EML5: (tissue enhanced, 10.4 nTPM)
- TSHZ3: (tissue enhanced, 31.7 nTPM)
- FKBP7: (tissue enhanced, 52.9 nTPM)
- SGCZ: (tissue enhanced, 1.2 nTPM)
- OLFML3: (tissue enhanced, 238.5 nTPM)
- ASIP: (group enriched, 34.5 nTPM)
- BST2: (tissue enhanced, 677.0 nTPM)
- DACT1: (tissue enhanced, 36.1 nTPM)
- FLRT2: (tissue enhanced, 38.6 nTPM)
- TUBB8: (tissue enhanced, 2.3 nTPM)
- CCN4: (tissue enhanced, 18.8 nTPM)
- CHST7: (tissue enhanced, 32.0 nTPM)
- SOX4: (tissue enhanced, 66.7 nTPM)
- HS3ST3A1: (tissue enhanced, 8.0 nTPM)
- ZFPM2: (tissue enhanced, 32.4 nTPM)
- ADAMTS1: (tissue enhanced, 367.9 nTPM)
- PRPS2: (tissue enhanced, 141.8 nTPM)
- ADAMTS4: (tissue enhanced, 84.8 nTPM)
- SCUBE1: (tissue enhanced, 24.6 nTPM)
- CRYGD: (tissue enhanced, 7.7 nTPM)
- MEX3A: (tissue enhanced, 5.6 nTPM)
- BMP6: (tissue enhanced, 19.2 nTPM)
- CDON: (tissue enhanced, 13.5 nTPM)
- RESF1: (tissue enhanced, 65.3 nTPM)
- PADI6: (tissue enriched, 5.5 nTPM)
- ROBO3: (tissue enhanced, 8.7 nTPM)
- ART5: (tissue enhanced, 11.1 nTPM)
- CCDC178: (tissue enhanced, 9.4 nTPM)
- TUBB8B: (group enriched, 1.5 nTPM)
- CCDC194: (tissue enhanced, 2.1 nTPM)
- HTR1E: (tissue enhanced, 4.0 nTPM)
- TMSB15C: (tissue enhanced, 13.1 nTPM)
- ADRB3: (tissue enhanced, 12.8 nTPM)
- AMHR2: (tissue enhanced, 32.4 nTPM)
- KLHL4: (tissue enhanced, 9.6 nTPM)
- ADAMTS16: (tissue enhanced, 22.8 nTPM)
- ENPP6: (group enriched, 15.2 nTPM)
- OLFML1: (tissue enhanced, 63.2 nTPM)
- SULF2: (tissue enhanced, 147.8 nTPM)
- COL1A1: (tissue enhanced, 1143.7 nTPM)
- HS3ST1: (tissue enhanced, 29.3 nTPM)
- FSHR: (group enriched, 2.6 nTPM)
- COL12A1: (tissue enhanced, 103.2 nTPM)
- SIGLEC11: (group enriched, 52.6 nTPM)
- CLDN11: (group enriched, 46.0 nTPM)
- PRSS35: (tissue enhanced, 17.9 nTPM)
- GATA4 (GATA binding protein 4): (tissue enhanced, 85.2 nTPM)
- H3-7 (H3.7 histone (putative)): (tissue enhanced, 23.7 nTPM)
- NXPH2: (group enriched, 4.1 nTPM)
- SIGLEC16: (group enriched, 21.7 nTPM)
- CPXM1: (tissue enhanced, 107.0 nTPM)
- KLHDC8A: (tissue enriched, 277.5 nTPM)
- PDGFRA (platelet derived growth factor receptor alpha): (tissue enhanced, 188.3 nTPM)
- SYTL4: (tissue enhanced, 49.2 nTPM)
- ADAMTS5: (tissue enhanced, 24.0 nTPM)
- FIGLA: (tissue enhanced, 2.9 nTPM)
- CILP2: (tissue enhanced, 2.3 nTPM)
- ECEL1 (endothelin converting enzyme like 1): (group enriched, 97.5 nTPM)
- UBXN8: (tissue enhanced, 117.0 nTPM)
- SLC4A3: (tissue enhanced, 122.8 nTPM)
- NGF: (tissue enhanced, 19.3 nTPM)
- INHA: (group enriched, 108.7 nTPM)
- WT1 (WT1 transcription factor): (tissue enhanced, 27.9 nTPM)
- SERPINE2 (serpin family E member 2): (group enriched, 276.5 nTPM)
- CHL1: (tissue enhanced, 31.9 nTPM)
- HTRA1: (tissue enhanced, 751.4 nTPM)
- CDH11 (cadherin 11): (tissue enhanced, 178.8 nTPM)
- CPZ (carboxypeptidase Z): (tissue enhanced, 145.4 nTPM)
- ECM2: (tissue enhanced, 109.9 nTPM)
- CCDC8: (tissue enhanced, 35.3 nTPM)
- LAMA1: (tissue enhanced, 3.1 nTPM)
- ZP4: (tissue enriched, 3.6 nTPM)
- TCF21: (tissue enhanced, 192.4 nTPM)
- GALNT10: (tissue enhanced, 51.6 nTPM)
- NLRP13: (tissue enhanced, 1.1 nTPM)
- KPNA7: (group enriched, 3.1 nTPM)
- TCF23: (group enriched, 18.4 nTPM)
- ROBO2: (tissue enhanced, 13.1 nTPM)
- CDH3: (tissue enhanced, 32.3 nTPM)
- LPAR4: (tissue enhanced, 3.1 nTPM)
- EPCIP: (tissue enhanced, 8.4 nTPM)
- VWCE (von Willebrand factor C and EGF domains): (tissue enhanced, 9.1 nTPM)
- TMEM255A: (tissue enhanced, 16.4 nTPM)
- IGSF10: (tissue enhanced, 21.1 nTPM)
- ABO: (tissue enhanced, 14.1 nTPM)
- PDGFRL (platelet derived growth factor receptor like): (tissue enhanced, 61.7 nTPM)
- TRABD2A: (group enriched, 38.2 nTPM)
- TYRO3: (tissue enhanced, 44.4 nTPM)
- COLEC11: (tissue enhanced, 50.7 nTPM)
- LHCGR: (tissue enhanced, 2.1 nTPM)
- RASL11B: (tissue enhanced, 64.4 nTPM)
- CCBE1: (tissue enhanced, 25.6 nTPM)
- ACSM3: (tissue enhanced, 72.9 nTPM)
- GATA6: (tissue enhanced, 70.1 nTPM)
- TENM4 (teneurin transmembrane protein 4): (tissue enhanced, 14.8 nTPM)
- VIT: (tissue enhanced, 35.6 nTPM)
- ZCCHC18: (tissue enhanced, 4.1 nTPM)
- SGCE: (tissue enhanced, 115.3 nTPM)
- HS6ST2: (tissue enhanced, 15.1 nTPM)
- PEG3: (tissue enhanced, 195.7 nTPM)
- DPPA3: (tissue enhanced, 3.0 nTPM)
- EFCC1: (tissue enhanced, 3.6 nTPM)
- MKX: (tissue enhanced, 10.6 nTPM)
- ZIM2: (tissue enhanced, 3.0 nTPM)
- ANGPTL5: (tissue enhanced, 19.0 nTPM)
- ARX: (group enriched, 77.7 nTPM)
- NDP: (tissue enhanced, 31.8 nTPM)
- PCDH11X: (tissue enhanced, 4.8 nTPM)
- LAG3: (tissue enhanced, 18.0 nTPM)
- BNC2 (basonuclin zinc finger protein 2): (tissue enhanced, 27.6 nTPM)
- PNMA6E: (tissue enhanced, 1.9 nTPM)
- PROK1: (tissue enhanced, 190.8 nTPM)
- NRK: (tissue enhanced, 23.6 nTPM)
- FRMPD3: (tissue enhanced, 2.2 nTPM)
- LHX9: (tissue enriched, 17.8 nTPM)
- PLCXD3: (tissue enhanced, 26.4 nTPM)
- MDK: (tissue enhanced, 571.9 nTPM)
- FOXL2: (tissue enhanced, 43.4 nTPM)
- BMP3: (tissue enhanced, 5.1 nTPM)
- OBSL1: (tissue enhanced, 329.2 nTPM)
- CRIPTO: (tissue enhanced, 9.4 nTPM)
- VLDLR: (tissue enhanced, 32.3 nTPM)
- B4GALNT4: (tissue enhanced, 23.8 nTPM)
- FOXL2NB: (tissue enhanced, 53.7 nTPM)
- CASP12 (caspase 12 (gene/pseudogene)): (tissue enhanced, 7.4 nTPM)
- EPHA6: (tissue enhanced, 3.8 nTPM)
- FFAR1: (group enriched, 2.5 nTPM)
- CLSTN2: (tissue enhanced, 39.7 nTPM)
- GREB1: (tissue enriched, 255.7 nTPM)
- SCN7A: (tissue enhanced, 37.4 nTPM)
- LRRC17: (tissue enhanced, 92.6 nTPM)
- CDK15: (group enriched, 4.7 nTPM)
- GLI2: (tissue enhanced, 9.8 nTPM)
- PABPC5: (tissue enhanced, 8.8 nTPM)
- NUDT10: (tissue enhanced, 17.0 nTPM)
- SPRR2F: (group enriched, 110.5 nTPM)
- ZNF556: (tissue enhanced, 3.8 nTPM)
- DIRAS3: (group enriched, 49.8 nTPM)
- CD22: (tissue enhanced, 124.5 nTPM)
- WIPF3: (tissue enhanced, 57.4 nTPM)
- TMSB15A: (tissue enhanced, 15.9 nTPM)
- TMEM221 (transmembrane protein 221): (tissue enhanced, 7.3 nTPM)
- NLRP5: (group enriched, 6.2 nTPM)
- OGN: (tissue enhanced, 223.5 nTPM)
- PHEX: (tissue enhanced, 4.8 nTPM)
- NR4A2: (tissue enhanced, 122.1 nTPM)
- NLGN4X: (tissue enhanced, 13.8 nTPM)
- ZNF714: (tissue enhanced, 13.9 nTPM)
- ZP3: (tissue enhanced, 19.1 nTPM)
- HAS1: (tissue enhanced, 19.3 nTPM)
